# Childhood Overweight

Organism: Homo sapiens
Source: DisGeNET, curated associations
Class: Finding

Associated genes (4):
- APOA1 (apolipoprotein A1): score 0.30; CTD; 1 papers
- CETP (cholesteryl ester transfer protein): score 0.30; CTD; 1 papers
- FTO (FTO alpha-ketoglutarate dependent dioxygenase): score 0.30; CTD; 1 papers
- APOA5 (apolipoprotein A5): score 0.30; CTD; 1 papers

UMLS: C4521075
